# mitochondrial proton-transporting ATP synthase complex binding

Organism: Mus musculus
Source: Gene Ontology annotations
Aspect: molecular function
Evidence codes: IEA electronic annotation; ISO sequence orthology; ISS sequence or structural similarity

Binding to a mitochondrial proton-transporting ATP synthase complex.

Genes annotated directly (2):
- Atp5if1 (ATP synthase inhibitory factor subunit 1): enables, ISO
- Tmem70 (transmembrane protein 70): enables, ISS; IEA; ISO

Identifier: GO:0140260
Parent terms: is a protein-containing complex binding
